translocation
Homo sapiens, Harmonizome dataset GeneRIF Biological Term Annotations

A type of chromosome rearrangement in which two nonhomologous chromosomes are each broken and then repaired (Experimental Factor Ontology, EFO_0004024)

Set type: biological term
Association: gene-biological term associations from literature-supported statements describing functions of genes
Measurement: association by literature curation

Genes (1078):
ZNF444, PLAU, MAP2K4, CYBB, EPOR, SYN1, VDR, GOLGA3, CNTFR, ADAM10, CD44, SCGB2A2, MRTFA, MAPT, RHOG, ORAI1, HNRNPA1, CDC34, GPBAR1, IGF1, ALOX12, RNF8, PSMB1, TERF2IP, ANXA6,
PTEN, CTSK, C1QBP, PMPCA, SLC2A1, VWF, P2RY2, PDIA3, ADAM17, KCNQ3, MMP14, PRKAB1, FOXP1, ALK, PDZK1, NQO1, MAML2, PIK3CA, SMAD7, F2RL3, MLANA, SMAD2, SHC1, FOXO3, SREBF1,
CLPP, ABCG2, RIPK3, ARFGEF1, PRDX1, PRKCB, CASP9, CD28, CTNNBIP1, DLC1, REL, RAPGEF4, CD86, NFATC2, SELENOS, TBC1D4, RETN, HGF, FOXM1, DSP, CDC25A, PARK7, SPHK2, DAXX, CASP8AP2,
ARF1, IFNG, NCF2, DUSP5, RAPGEF3, SLC10A1, FRYL, E2F4, PPP1R15A, IQGAP1, CPA6, TGFB1, TLX1, KCNIP3, SUMO1, PITX1, STAT3, CACYBP, DAB1, ABCB9, PDE7B, MVP, NR0B2, ENO2, RAP1A,
AFF3, CKAP4, TERT, KAT5, SRI, IL1B, SLC30A4, APOA1, TNPO1, HCLS1, SNTA1, VGLL4, PLCG2, WT1, MT-CYB, SPHK1, ETV6, MYO18A, INS, AIPL1, EPHA7, CAD, DNAJC10, IGH, PTPRA,
CXCR3, HNRNPC, GAPDH, HSPA8, TNKS, SLC23A1, MLLT1, CTNND1, S100A6, ACTN4, DPP4, IL4, SLC6A3, LIF, ANXA5, MDM2, TRPA1, MIF, AIFM1, ELL, SLC26A5, BCL3, ABL1, TFEB, MPO,
BRCA1, PPP2CA, SQSTM1, ARID1A, ITGA1, NUP98, MCOLN1, TNF, HIPK1, POU2F1, CSE1L, PTH1R, FLOT1, TNFSF10, PIK3R1, PRKCG, CXCR1, AMOTL1, LNPEP, PTPN3, MAP2, CD19, SCD, LIPG, TGFBR2,
PF4, HIF1A, ADRB2, GNAQ, CFL1, CLCA1, HSPD1, RPL5, PTOV1, FCGR2B, KIT, NOD2, YES1, BAD, XRCC3, CDK2, RAC2, MUC4, ATP7A, JAK3, PPP3CB, AHR, FABP7, SLC4A10, OGA,
FCGR2A, NVL, TMEM131L, AAAS, PAEP, FBXO32, LZTFL1, DNAJC15, PHB1, XIAP, PLCB1, PLSCR1, PRKD2, BACH1, FAM162A, BRCA2, INSR, BAK1, WDR26, LYN, EGF, PANX1, ZNF384, PIP4K2A, ELF3,
RILP, LRRK2, TNS3, RAC1, DAPK1, IL19, SLC19A1, RAP1GAP, ACTB, SFRP2, FAT1, FOXO1, RPS19, MTOR, PIK3CG, MAPK8IP3, PDYN, CD83, MAPK4, SMC3, ATP11C, LCP2, TNFRSF10A, DAG1, GRM5,
SLU7, DDIT4, SEMA3E, SHKBP1, ETS2, CRP, S100A9, PREP, AMER1, SCN1A, PAX3, SOD1, PREX1, MSTN, INSL3, NR1D1, TLR9, PLEK, EGFR, RPS6KA1, CHCHD4, IL2, DUX4L1, HLF, ZBTB16,
DNAL1, APBB1, MYC, SLC4A4, PHB2, REST, TFG, CCNE1, CDH2, RAB10, MET, CD3G, GAD1, ATF6, SLC12A6, HDGF, CSF2, ARRB1, POLDIP2, CYCS, TCF7L2, REN, S100A8, NPM1, SCN4A,
ACBD3, CTSD, CD40, SOX2, MAP3K5, MAP1LC3A, XPO1, GNG3, MIR31, S100A10, EPCAM, BANK1, SIRT1, IL15, MYO1C, TNFRSF10B, LMNA, SLC46A1, CLIC4, RAF1, GSTO1, NRP1, DISC1, EIF4E, SOCS6,
RPL11, RACK1, P2RX1, VIM, APPL1, RELA, ATM, NFE2L2, BCL6, EDN1, ESRRA, HTRA2, TRAF1, HSPA1A, FGF1, CEBPA, SFPQ, GDI1, STIM1, TLR7, CDH13, PLG, SLC2A12, RGS22, ANGPT2,
HSP90B1, CD38, HOXA9, RHOA, PLK3, TMPRSS2, ABCC2, SUGT1, SHOC2, SLC6A2, AGTR1, PRKAA1, SLC9A1, NRIP3, FKBP4, TNFRSF1B, MRTFB, NR1H4, GATA4, HBEGF, EDNRB, PAK1, TOP1, DCAF7, CNTNAP2,
TIAM1, GH1, IL3, ROBO1, SHANK3, HSPA4, CBY1, RANBP2, CAV1, IRF4, PKM, PABPN1, RB1, FOSB, PRKCI, ZFHX4, PARP1, CFTR, CALM1, EP300, TRPC6, PDLIM7, PDCD1, CXXC4, APOB,
CMIP, ANKRD1, GRK1, CDKN1A, ERBB4, IFNGR1, AGO2, SLC2A2, SERBP1, WRN, PROS1, CCR7, TLR2, CDK5R1, TRPV1, YWHAE, FAS, APLNR, BCL2L1, CSNK2A1, DYRK1A, ATP7B, NAMPT, PCYT1A, PACS2,
MAPK3, EIF4EBP1, FUS, PLD1, NTM, IL6, NMRAL1, FASLG, BCL2, DYNC1H1, ZFYVE26, PEBP1, CCL2, POR, LMO2, C19orf33, SLC1A1, FGF7, WAS, ID3, LAMTOR5, TRPV4, DICER1, AIMP1, MEN1,
CSF1R, TGM2, NMT2, ABCB1, CYC1, PDGFRA, PLA2G6, MAP2K1, TAP1, PRDX6, SATB2, THEM4, IKBKG, CDKN1C, PRPS1, HMGA2, MAFB, RGR, TGFB2, MRPL41, CLU, PTPN14, OCLN, CCN2, BLM,
HSP90AB1, TEC, ICAM1, PRKCZ, DNAJB6, TTK, RUNX1, UBE2C, CSTF2T, SLC6A1, SRC, TARDBP, ITK, BTG1, TCF12, PAX2, GATA2, ACO1, ANGPT1, ILK, DGKQ, IRF2BP2, SEPTIN8, PLK1, MIR17,
ALOX5, CCND1, NHERF1, SEPTIN6, ANXA7, FGFR4, BCL10, CALR, PAX7, NRF1, CXCR2, IGFBP3, NR4A1, HSPB1, SEC61A1, KMT2B, INHBA, MAP4, EEA1, IGK, EGR1, DHFR, MIB1, TMEM8B, BNIP3,
BAX, TFE3, MIR200C, DDIT3, FYB1, SLC36A1, MYO3A, NOSTRIN, ABRA, RAB4A, TBXA2R, CIT, AMOT, SLC10A2, IFNB1, MIR21, GSTM2, PTPN11, GNB3, ATF5, DIABLO, CASP3, PRMT3, RAB7A, MLKL,
IL6ST, ID2, PPIA, CALCRL, ELF4, MAP3K14, PDGFB, CSNK1D, SPATA18, XRCC5, LATS2, CARD11, DUOX2, MYB, PTAFR, PRKCH, RAD51, SOX11, ACTN1, NRIP1, NR1H2, FBLN1, NFKB2, LGALS3, DGKZ,
APLP1, PRKCA, SNCAIP, NOS3, AFDN, NOTCH1, RAB11FIP5, IL12B, COMMD1, AGER, BCAR3, GRB7, TCF3, ELAVL1, TRAF2, DKK1, CCN4, BARD1, HMOX1, HPSE, AREG, CASP1, PTH, PNPT1, CASP8,
AGA, YAP1, AFF1, NR1I3, TCL1A, SMPD1, GRP, REG3A, ANP32B, ENPP1, MDM4, THRA, LPXN, MLXIPL, ANXA2, KDM8, MCL1, NOL4L, TPR, SERPINA1, CTNND2, GSTP1, BIRC3, IRF1, FTH1,
YWHAQ, F3, XAF1, NFKBIA, PMPCB, CERS5, DEK, PLD2, DNALI1, HNRNPL, AKT1, RET, NKX2-5, SLC1A3, ESR2, CCR2, HHEX, RAP2A, TFAP2A, RXRA, SNCA, UNC119, YBX1, ARHGEF1, PTGS2,
HMGA1, NCF1, SYK, AP1S3, SCNN1A, HOXA13, PID1, MAPK8, TBC1D1, CXCL8, CASR, RASD1, GNA13, JUN, NEDD4, PPID, CDC6, SRSF7, NFATC1, SERTAD1, HMOX2, HTT, RUNX1T1, SIAH1, NUB1,
JAK2, BCR, UHRF1, TP63, CHIC2, NCAM1, SLC22A6, CREB1, RARA, ATOX1, SMAD4, CCNB1, LRP6, PLCG1, BBC3, SLC5A8, HDAC5, YWHAZ, RIN3, NCF4, PECAM1, EMD, PTK2, CXCL12, SLC9A3,
PHLDA3, TPPP3, KCNH2, TRPS1, NBEA, PRKCE, RTN2, BID, IL10, VCP, PRKAA2, AKAP12, CXCR4, APEX1, ARHGDIA, NF1, BNIP3L, TNFSF12, PRNP, EWSR1, GAPDHS, TFPI2, SSB, GSK3B, BPTF,
SEC62, TP73, FOXA2, ZFTA, MUC1, EGLN2, VEGFA, CD40LG, S100P, GADD45A, AIRE, HDAC2, DNAH12, SERPINA4, NCOA1, CRABP2, APC, ARHGEF7, NRG1, OPTN, ZIC3, MALT1, MAPK14, LASP1, NR3C2,
HSP90AA1, MST1R, PDGFRB, IFNL3, DDX5, ENDOG, PIK3CD, POU5F1, RTP1, CSNK2A2, SLC15A1, SENP1, AQP5, PML, HNF4A, F2, GNA12, PIP5K1C, MIR145, PAWR, JPT1, IL37, CHUK, MYLK, HSPA5,
MRC1, PPP1CB, NR1H3, DCSTAMP, SFN, ATXN3, BCL2L11, KCNQ2, IL15RA, HNRNPA2B1, IL10RA, EZR, NEO1, KDR, LPP, ANKS1B, F2R, IRF5, CDK1, HAMP, RBPJ, LINGO1, PABPC1, IFNA1, CTTN,
STK4, IL21R, PRDX3, SEPTIN4, CCS, PLCD1, XPA, STAT5B, ITGAV, CNGA3, RGS2, SMAD3, NCF1C, S1PR4, CTNNB1, IL13, FSHMD1A, KAT6A, PRKN, HTN3, S100A13, FIP1L1, CAST, STAT5A, TRPC1,
APP, SEPTIN9, PBK, RRAGB, SLC16A4, ELANE, TJP2, TXNRD1, SNTG1, PRPF31, MLLT3, PPP3R1, PPP3CA, CLDN2, PRKCQ, PRDM16, IRF8, OSM, BECN1, BAALC, SLC4A1, GSX2, CDC50A, AUTS2, IPO7,
GTF2H4, MALAT1, WNT3A, PLCB2, MIR29A, HDAC1, FGFR3, DYRK1B, CDC25C, ATP1B1, LBP, KPNA2, ARR3, CBFA2T2, ASNS, TGFBR3, EML4, UCN, PCM1, POMC, ZNF296, SLC12A2, ERCC8, GP1BA, NR2C2,
RFC2, TAP2, HMGB1, RHOQ, BIRC5, HTATIP2, PABPC4, TRIM21, BRD7, CHEK1, LEMD3, IGL, TNFSF11, CLPX, PRMT2, MKNK1, NFKB1, IGF1R, TRAF6, AR, EXOC6B, SNX3, TERC, RUNX2, RBM15,
PRC1, ATP12A, NRAS, PEX5, TAOK2, KRIT1, ANXA4, SLC6A4, ABCC1, TLR3, CDKN1B, CDH1, PTPRC, FGFR1OP2, MIR375, ITLN1, SLC29A1, CEMIP, KIF4A, RNASE1, RTN3, APOF, ROS1, HDAC3, KPNB1,
CRYAB, ABCC3, NR3C1, TNFSF13B, CHGA, KIF13A, MAP2K3, BTG2, GATA3, BLID, PHOX2B, BACH2, VCAM1, AMOTL2, FOXP2, HDAC4, HK2, POSTN, ERBB2, PAK1IP1, ID4, STAT1, UIMC1, BAG3, TRIM5,
SLC2A4, INPPL1, DENND4C, DCTN1, HSF1, KLF8, AURKB, NOS1, NOS2, OGFR, SSH1, TET1, NME1, CDKN2A, HRAS, ZMIZ1, SLC2A5, TBX1, SELP, JUP, AQP1, MECOM, POT1, CRHR2, CD36,
EXTL3, NFAT5, NGFR, PLA2G4A, MMP2, NUTF2, APOE, FOXP3, PKD1, TLR8, STEAP4, PEA15, FHL2, MIR142, TXNIP, NT5E, PDPK1, ATP5F1B, ANXA1, CITED4, IKBKB, TAF15, NUCLEOLIN, IGF2BP1, GPLD1,
CDX1, APOD, NRXN1, NFATC4, SELE, MAPK1, P2RX4, ESR1, PHLDB2, TGFBR1, TRIM8, PAX8, ARG2, IRF7, ABCA1, ATP8B1, MIR125B1, IRF3, MLLT6, TP53, VASP, NFATC3, CRTC1, TRA, TRPV2,
IGF2, DUOXA2, DNAAF4, MX1, PINK1, FGFR1, RBM6, CYTH2, GNL1, HAND1, CORO1A, CCND2, MFN1, XPC, NSD2, NOTCH2, PRKD1, ATP1A1, KMT2A, FMR1, PABPC5, ZNF280D, WASF3, PPARG, WTIP,
ERG, HAP1, FGF2, TPPP, ABI1, IRS1, COL2A1, DNM1L, MIR200A, AKT2, HSD11B2, SLC12A3, LEP, GTF2F1, WWTR1, DIDO1, EGLN1, ID1, FKBP5, ATRX, PRKCD, TLR4, MMP7, EPHA5, ABI2,
SRP68, AP2A1, PAX5
